Disease: chronic ulcer of skin
Species: Danio rerio
Database: Alliance of Genome Resources disease annotations
Description: An ULCER of the skin and underlying tissues.
Identifier: DOID:8549
Synonyms: callous ulcer; indolent ulcer; skin ulcer; skin ulcers
Parent terms: is a skin disease; is a Ulcer
Child terms with annotated genes: Buruli ulcer disease (1); ulcer of lower limbs (1); pyoderma gangrenosum (4); decubitus ulcer (7)
Evidence codes: IEA electronic annotation

Associated genes (6):
- fgf2 (fibroblast growth factor 2): implicated via orthology, IEA based on FGF2 (Hsa)
- icam3 (intercellular adhesion molecule 3): marker via orthology, IEA based on ICAM1 (Hsa)
- mmp9 (matrix metallopeptidase 9): implicated via orthology, IEA based on MMP9 (Hsa)
- pdgfaa (platelet-derived growth factor alpha polypeptide a): marker via orthology, IEA based on Pdgfa (Rno)
- pdgfab (platelet-derived growth factor alpha polypeptide b): marker via orthology, IEA based on Pdgfa (Rno)
- pdgfra (platelet-derived growth factor receptor, alpha polypeptide): marker via orthology, IEA based on Pdgfra (Rno)

Further genes annotated to more specific terms (11):
- fgfr2 (fibroblast growth factor receptor 2)
- hif1aa (hypoxia inducible factor 1 subunit alpha a)
- hif1ab (hypoxia inducible factor 1 subunit alpha b)
- il10 (interleukin 10)
- kdr (kinase insert domain receptor (a type III receptor tyrosine kinase))
- mmp2 (matrix metallopeptidase 2)
- pstpip1a (proline-serine-threonine phosphatase interacting protein 1a)
- pstpip1b (proline-serine-threonine phosphatase interacting protein 1b)
- slc11a2 (solute carrier family 11 member 2)
- vegfaa (vascular endothelial growth factor Aa)
- vegfab (vascular endothelial growth factor Ab)
